TG(20:4(8Z,11Z,14Z,17Z)/22:5(7Z,10Z,13Z,16Z,19Z)/o-18:0)
Homo sapiens, Harmonizome dataset HMDB Metabolites of Enzymes

Link: http://www.hmdb.ca/metabolites/HMDB55675
Set type: metabolite
Association: protein-metabolite associations by manual literature curation
Measurement: association by literature curation

Genes (34):
CEL, LIPC, P4HB, CD36, CPT1A, PLB1, DGAT1, APOA4, MOGAT1, MGLL, APOE, LPL, APOA1, SLC27A1, PNPLA4, LIPG, MOGAT2, LIPF, MTTP, LIPA, APOC3, PNLIP, CES1, PNLIPRP1, PNPLA3,
CETP, APOB, MOGAT3, PNLIPRP2, APOA5, LIPE, CPT1B, DGAT2, CPT2
